# Megasome

Organism: Homo sapiens
Source: Harmonizome dataset COMPARTMENTS Text-mining Protein Localization Evidence Scores 2025
Set type: cellular component
Association: protein-cellular component associations from automated text-mining of biomedical literature
Measurement: association by text-mining

Large, cysteine proteinase rich lysosomes, often found in the amastigote (an intracytoplasmic, nonflagellated form of the parasite) stage of Leishmania species belonging to the mexicana complex. (Gene Ontology, GO_0043246)

Genes (132):
- S100A8 (S100 calcium binding protein A8)
- CORO1A (coronin 1A)
- CD300E (CD300e molecule)
- LMLN (leishmanolysin like peptidase)
- ARG2 (arginase 2)
- SPEF1 (sperm flagellar and cilia associated 1)
- GABARAPL2 (GABA type A receptor associated protein like 2)
- GABARAPL1 (GABA type A receptor associated protein like 1)
- LAMP1 (lysosome associated membrane protein 1)
- PTPRA (protein tyrosine phosphatase receptor type A)
- CTSL (cathepsin L)
- DNASE2B (deoxyribonuclease 2 beta)
- LAP3 (leucine aminopeptidase 3)
- NOD1 (nucleotide binding oligomerization domain containing 1)
- PTPRB (protein tyrosine phosphatase receptor type B)
- ANKRD44 (ankyrin repeat domain 44)
- LYST (lysosomal trafficking regulator)
- IFNG (interferon gamma)
- EEA1 (early endosome antigen 1)
- TINAGL1 (tubulointerstitial nephritis antigen like 1)
- CXCL8 (C-X-C motif chemokine ligand 8)
- DLC1 (DLC1 Rho GTPase activating protein)
- PTPRZ1 (protein tyrosine phosphatase receptor type Z1)
- IL10 (interleukin 10)
- CD180 (CD180 molecule)
- TLR2 (toll like receptor 2)
- TLR5 (toll like receptor 5)
- DNASE2 (deoxyribonuclease 2, lysosomal)
- TLR4 (toll like receptor 4)
- CTSB (cathepsin B)
- SIGIRR (single Ig and TIR domain containing)
- CD80 (CD80 molecule)
- CD74 (CD74 molecule)
- CD86 (CD86 molecule)
- HHLA2 (HHLA2 member of B7 family)
- TNF (tumor necrosis factor)
- IL6 (interleukin 6)
- ISYNA1 (inositol-3-phosphate synthase 1)
- ITGB2 (integrin subunit beta 2)
- PTPN11 (protein tyrosine phosphatase non-receptor type 11)
- ITGAM (integrin subunit alpha M)
- CALML4 (calmodulin like 4)
- CALML6 (calmodulin like 6)
- CALML5 (calmodulin like 5)
- CALML3 (calmodulin like 3)
- IL4 (interleukin 4)
- CD8A (CD8 subunit alpha)
- NCR3LG1 (natural killer cell cytotoxicity receptor 3 ligand 1)
- SMCP (sperm mitochondria associated cysteine rich protein)
- CALM3 (calmodulin 3)
- LBP (lipopolysaccharide binding protein)
- SMOX (spermine oxidase)
- GDNF (glial cell derived neurotrophic factor)
- CD40 (CD40 molecule)
- PGPEP1 (pyroglutamyl-peptidase I)
- IL1B (interleukin 1 beta)
- CD209 (CD209 molecule)
- PTGS2 (prostaglandin-endoperoxide synthase 2)
- MRC1 (mannose receptor C-type 1)
- FAM170A (family with sequence similarity 170 member A)
- ICOSLG (inducible T cell costimulator ligand)
- CSRNP1 (cysteine and serine rich nuclear protein 1)
- CD4 (CD4 molecule)
- NIM1K (NIM1 serine/threonine protein kinase)
- TLR1 (toll like receptor 1)
- LOC102723996 (ICOS ligand)
- TLE2 (TLE family member 2, transcriptional corepressor)
- FASLG (Fas ligand)
- MCHR2 (melanin concentrating hormone receptor 2)
- VPS4A (vacuolar protein sorting 4 homolog A)
- STX7 (syntaxin 7)
- CIITA (class II major histocompatibility complex transactivator)
- SLC11A1 (solute carrier family 11 member 1)
- ATG10 (autophagy related 10)
- IL2 (interleukin 2)
- ARL8A (ARF like GTPase 8A)
- CXXC4 (CXXC finger protein 4)
- IFNB1 (interferon beta 1)
- PMCH (pro-melanin concentrating hormone)
- NLRP9 (NLR family pyrin domain containing 9)
- ATG3 (autophagy related 3)
- MXRA5 (matrix remodeling associated 5)
- STIP1 (stress induced phosphoprotein 1)
- CTSS (cathepsin S)
- PRKCZ (protein kinase C zeta)
- GIT1 (GIT ArfGAP 1)
- CIDEB (cell death inducing DFFA like effector b)
- LTF (lactotransferrin)
- VTCN1 (V-set domain containing T cell activation inhibitor 1)
- STAT1 (signal transducer and activator of transcription 1)
- SIVA1 (SIVA1 apoptosis inducing factor)
- DEFB104B (defensin beta 104B)
- LGALS12 (galectin 12)
- FBF1 (Fas binding factor 1)
- SRC (SRC proto-oncogene, non-receptor tyrosine kinase)
- PIK3CG (phosphatidylinositol-4,5-bisphosphate 3-kinase catalytic subunit gamma)
- EXPH5 (exophilin 5)
- DEFB104A (defensin beta 104A)
- CXCR1 (C-X-C motif chemokine receptor 1)
- PIK3CA (phosphatidylinositol-4,5-bisphosphate 3-kinase catalytic subunit alpha)
- LAMP2 (lysosome associated membrane protein 2)
- FOXP3 (forkhead box P3)
- TGFB1 (transforming growth factor beta 1)
- NCF1 (neutrophil cytosolic factor 1)
- ITGBL1 (integrin subunit beta like 1)
- CSF1 (colony stimulating factor 1)
- NOL3 (nucleolar protein 3)
- CD40LG (CD40 ligand)
- IL5 (interleukin 5)
- CD276 (CD276 molecule)
- HLA-DOA (major histocompatibility complex, class II, DO alpha)
- PIK3CB (phosphatidylinositol-4,5-bisphosphate 3-kinase catalytic subunit beta)
- CLSTN1 (calsyntenin 1)
- AGFG1 (ArfGAP with FG repeats 1)
- GABARAP (GABA type A receptor-associated protein)
- CHL1 (cell adhesion molecule L1 like)
- CTNNB1 (catenin beta 1)
- CD83 (CD83 molecule)
- DPP3 (dipeptidyl peptidase 3)
- EGFR (epidermal growth factor receptor)
- IL17F (interleukin 17F)
- IL1A (interleukin 1 alpha)
- NBEA (neurobeachin)
- ATG12 (autophagy related 12)
- ITGAD (integrin subunit alpha D)
- GUSB (glucuronidase beta)
- SPTLC3 (serine palmitoyltransferase long chain base subunit 3)
- CXCL1 (C-X-C motif chemokine ligand 1)
- PROK1 (prokineticin 1)
- CCL2 (C-C motif chemokine ligand 2)
- SPTLC2 (serine palmitoyltransferase long chain base subunit 2)
- PTP4A3 (protein tyrosine phosphatase 4A3)

Link: http://amigo.geneontology.org/amigo/term/GO:0043246
